# positive regulation of thymocyte migration

Organism: Homo sapiens
Source: Gene Ontology annotations
Aspect: biological process
Evidence codes: IEA electronic annotation; ISS sequence or structural similarity

Any process that activates or increases the frequency, rate or extent of thymocyte migration.

Genes annotated directly (2):
- CCR2 (C-C motif chemokine receptor 2): involved in, ISS; IEA
- XCL1 (X-C motif chemokine ligand 1): involved in, ISS

Further genes annotated to more specific terms (1):
- ADAM8 (ADAM metallopeptidase domain 8)

Identifier: GO:2000412
Synonyms: positive regulation of thymic lymphocyte migration
Parent terms: is a positive regulation of T cell migration; is a regulation of thymocyte migration
Regulates: positively regulates thymocyte migration
Child terms with annotated genes: positive regulation of fibronectin-dependent thymocyte migration (1)
